# MODERATE-TO-LATE SPONTANEOUS PRETERM BIRTH

Organism: Homo sapiens
Source: Enrichr library GWAS Catalog 2025
Set type: genes mapped to variants associated with a trait
Resource: https://www.ebi.ac.uk/gwas

Genes (21):
- ADAMTS14 (ADAM metallopeptidase with thrombospondin type 1 motif 14)
- CDKL3 (cyclin dependent kinase like 3)
- EFNA5 (ephrin A5)
- EXTL3 (exostosin like glycosyltransferase 3)
- FBXL17 (F-box and leucine rich repeat protein 17)
- HDAC9 (histone deacetylase 9)
- KALRN (kalirin RhoGEF kinase)
- KAZN (kazrin, periplakin interacting protein)
- KIAA1217 (KIAA1217)
- MYT1L (myelin transcription factor 1 like)
- NMNAT2 (nicotinamide nucleotide adenylyltransferase 2)
- NPAS3 (neuronal PAS domain protein 3)
- OTX2 (orthodenticle homeobox 2)
- PTPRD (protein tyrosine phosphatase receptor type D)
- ROBO1 (roundabout guidance receptor 1)
- SDK1 (sidekick cell adhesion molecule 1)
- SHISAL1 (shisa like 1)
- SLC28A3 (solute carrier family 28 member 3)
- TBCD (tubulin folding cofactor D)
- TLE1 (TLE family member 1, transcriptional corepressor)
- VGLL4 (vestigial like family member 4)
